KLF14 (KLF transcription factor 14)
Homo sapiens, ChEA3 tissue library, retina

Content: genes co-expressed with the factor in samples of this tissue

Co-expressed genes (300):
GNPTG, KNOP1P5, DMRTB1, FAM74A4, MYMK, OBSCN-AS1, SULT1C2, HS6ST2, SMPDL3B, TSPAN33, AARD, ERBB4, GLUD2, EPO, SLC47A1, INCA1, KIF13B, PRDM11, DMRTC1, NPAS2, THAP8, DNASE2, CCDC42, GRIK4, UPK2,
CXCL16, COL27A1, AC008171.1, CRTC1, CTAGE15, LGMN, ARMC12, FAM222B, ZFYVE21, SYT17, RP11-1016B18.1, RP11-12A20.10, VN1R34P, GSTA2, TIMP3, INSL3, SLC39A4, CTSLP6, RP13-401N8.3, RP11-361A23.3, KLHDC9, MAG, TMC8, RP11-401E5.2, A4GNT,
ACE2, DOK3, DHRS12, TM4SF4, ELOVL3, RPF2P2, ABCC6P2, DUXAP5, NPIPB11, FAM3A, RP11-166B2.1, GGT2P, PRCP, RP11-284B18.3, UNC5D, RP11-15H7.2, AC006987.6, FAM166AP3, FTLP10, SDF2L1, SLC25A3P1, RP1-278E11.3, C5orf47, NMS, AC005086.1,
TEX38, RP11-114H24.2, DPRXP6, GAS2L1P2, RP11-8L18.2, DPPA2, LA16C-60G3.7, NF1P4, CH17-212P11.4, HARBI1, KYNUP2, PHOX2B, RP4-816N1.8, HDHD3, MAN1C1, MDP1, UBE2HP1, GPAA1P2, GAL3ST1, RP11-452D2.1, RP11-485B17.10, CFL1P3, KLF3P1, RP11-18O15.1, PTGES3P4,
STN1, RPL26P31, BPIFB3, CFHR5, ATP8A2P1, RP11-149F8.4, LIAT1, RP11-179A10.2, HTR1E, NPM1P23, RP11-760D2.13, SLC5A8, SNAI1P1, CLEC4C, MRPS36P2, MIOX, RP11-1113L8.6, RASAL3, GPBAR1, BLOC1S3, OR5D18, NDUFB2P1, FAM90A17, SPDYE7P, CCND3P1,
IGKV1OR2-118, CBY2, KRTAP19-4, MRPL35P2, TNFSF12, NF1P10, RP11-365P13.6, RP11-490D19.8, GAPDHP59, KLHL30, HMGB3P17, CTBP2P4, COL18A1, USP17L27, USP17L28, USP17L29, USP17L30, PDE4DIPP1, C11orf21, RP11-216M21.4, NF1P6, MTND1P18, DHRS4L2, DUSP5P2, RPSAP34,
ASS1P12, RP11-666A1.7, XXBAC-BPG637J10.3, POU2AF3, TTLL10, HSPE1P10, AC090154.1, AC023491.2, ADAMTS8, AC007969.4, HSPE1P14, RP3-393B19.1, TYW2, DYDC1, ODCP, TRIM43CP, QPRT, ERP27, ASTL, DUX4L45, RP11-548K12.12, TSKS, C19orf84, PCNPP2, KIR2DS2,
IGLVIV-66-1, CTSLP4, GATA1, GGTLC1, DDX11L16, RP11-472E5.3, ALG1L8P, RP11-547M24.1, SLC6A20, AC013269.5, RP11-101K23.1, NCOR1P1, OR10G1P, PRKAG3, RP1-43O17.1, RP1-215K18.4, OR4F5, AWAT1, TRMT112P1, LARP1P1, RP1-241P17.7, RP13-278H16.2, TMEM144, SOCS5P2, IGHVII-23-1,
SLC2AXP1, AC019097.7, SP7, RP11-152F13.10, PRAMEF20, THUMPD3P1, TBC1D21, RP11-393B14.2, ICAM4, ANKK1, RP11-697E23.1, TLR5, MYO5BP1, RP11-169K17.2, RP11-453N3.7, RP5-937E21.1, COX5BP3, SLC28A1, UBE2V1P11, TTC24, KRTAP4-5, LARP7P4, RP11-486M3.2, ALLC, RP11-1036E20.7,
IL13, OR7E46P, RP11-95P2.4, OR5BN2P, ADAM6, AC016629.7, BNIP3P32, SNRPGP6, CTD-2314B22.2, AL662852.1, AL929561.1, BX248413.1, CR388407.1, CR547123.1, CR933783.1, AKR1B1P6, OR5G1P, VN1R7P, MTND3P25, IGLV10-67, SLC20A1P1, IGLL4P, OR4A46P, TAAR9, RP11-178C3.7,
RP11-341A22.1, RP11-192C21.3, RPS2P44, CEACAM21, CH17-132F21.4, RP11-483E23.9, MAGEB18, CTD-2282P23.1, IGKJ3, RPSAP62, RP11-483E23.7, CTD-2014N11.3, RP11-322L17.1, CTC-457E21.5, ERVW-2, SPZ1, OR4K5, IGHV1OR15-9, MDFI, RP11-395A23.1, RP11-568J23.7, RP11-259P15.1, IGHD3-16, RP11-459O16.7, CSTP2,
LINC03052, NPM1P11, OR4R2P, MTCYBP8, TRAV15, TXNP7, ELK1P1, OR8U1, HNRNPA1P65, RP11-758I14.2, OR5D14, COX6CP15, RP5-964H19.4, OR11H2, SRRM1P2, CYP2A7P1, MTND1P33, ARL2BPP7, RP11-10L12.1, SS18L2P2, DEFB112, RP11-212J19.1, RP11-557C9.3, RP11-191A15.4, AP000351.13
